phosphoglycerate dehydrogenase activity
Dictyostelium discoideum, Gene Ontology annotations

Catalysis of the reaction: 3-phosphoglycerate + NAD+ = 3-phosphohydroxypyruvate + NADH + H+.

Identifier: GO:0004617
Parent terms: is a oxidoreductase activity, acting on the CH-OH group of donors, NAD or NADP as acceptor
Aspect: molecular function
Evidence codes: IEA electronic annotation; ISS sequence or structural similarity

Genes annotated directly (1):
- serA (3-phosphoglycerate dehydrogenase): enables, IEA; ISS
